# ZXDC (ZXD family zinc finger C)

Organism: Homo sapiens
Source: ChEA3 tissue library, circulatory
Content: genes co-expressed with the factor in samples of this tissue

Co-expressed genes (300):
HECTD4, CICP14, TRMT44, DNAH1, ZZEF1, CRY2, IQSEC1, BCAS3, RAB11FIP1P1, PKD1P6, DNHD1, UBR4, ZNF236, AMBRA1, PTPN20, HEATR4, ANKMY1, AP000347.2, VPS8, SOCS7, MAU2, CDHR5, DNAAF9, PTPRVP, RP11-1212A22.1,
ZNF592, KIAA1614, DIDO1, PARP6, RP11-69H7.2, SPG11, CTD-2540L5.9, DIP2C, PER1, FBXO31, POLM, FAM193A, MED13L, ZSCAN25, MTMR3, RNF213, RTEL1-TNFRSF6B, CEP192, JRK, PAN2, CEP295NL, CBX7, MTHFR, RBM33, PNPLA7,
RP11-701H24.9, INVS, ZFYVE26, KLC1, ZDHHC11, RP13-36G14.3, AGAP1, WDR33, EHMT1, RPTOR, TOGARAM1, PLEC, HUWE1, FAM181B, ZNF160, INSL6, SBF1, BLTP1, NDUFA3P2, BIRC6, ZNF460, KCNV2, MKRN5P, GTF2IRD1, DNAH11,
CHP2, SCGB2B2, NDUFB4P6, USP24, SMG1P5, MLYCD, L3MBTL1, ALMS1, CCDC57, WTIP, TANC1, HERC1, CYP2T1P, SDHAP1, WASH5P, TFEB, CIMAP1A, KDM4B, RBP2, KRT18P57, PDZD9, KMT2A, AC003989.3, WDR7, GPR17,
ZNF782, HEMK2, NBEA, CUL9, SMIM5, RP11-462D18.2, GAK, TRAPPC12, DST, MARK3, MATN1, DIS3L2, NANOGP5, VPS13D, UBR5, KRT18P60, SLC34A3, RDH16, USP34, RP11-252A24.2, NR2C2, TRIO, ANKS3, TSPO2, AC024560.3,
ADAM20, CSPG4P11, RP11-631M21.7, FYCO1, AC006994.1, STAG3L5P, AFF3, SLC2A3P2, CRTC3, AL590762.10, TBC1D29P, SYDE2, SETMAR, TAF1, ADAM20P1, ADGB, SYNE1, RP11-385D13.1, NFX1, ZNF808, DYRK1A, AHNAK, RP11-331F4.4, DMXL1, UBAP1L,
TTBK2, TAS2R12P, CECR7, KMT2D, LINC00680, SLC27A1, ATP8A2P2, TRPM7, PRH2, SMG1P3, ERVW-1, DCDC2B, CAPS2, CPLANE1, TMEM14EP, COQ8A, GPR52, RANBP17, SECISBP2, MZF1, ZNF619, ZNF407, HMBOX1, UBE2CP1, COG3,
WDR81, RNF169, DPF3, KATNIP, PDZD2, MROH1, AC104058.1, RAF1, TMEM63A, ADCY6, NIP7P3, RPL6P12, SLC35F4, PFKFB2, KMT2C, RGPD5, POLR3E, AKAP13, SDHAP2, PRDM11, KLHL24, TMEM229B, HEMK1, THADA, RP11-958N24.1,
RP11-514P8.6, ERVFRD-1, EPHX2, RORC, SLC6A20, SLC25A27, GUSBP9, SCART1, RP11-124L9.1, CCDC141, CXXC4, RP11-231C14.6, MEGF11, RP3-522J7.5, PDE6C, RP11-648L3.1, UQCC1, STK33, BEST3, SPEN, SZT2, ZNF510, RP4-728D4.3, ANKFY1, COX5BP3,
STAG3, CH17-472G23.4, ESYT2, LRIG2, DCUN1D2, STKLD1, ARMC3, RP3-449O17.1, ACOT11, ZNF324, VPS13B, SMCR8, ZNF839, TEP1, UBR3, PGM5, FRAS1, PLA2G6, CTRB2, RPL7P49, PLEKHM1P1, ITGA9, SPINK7, ZNF586, COLQ,
RP11-349G13.1, PLEKHG3, MICAL3, CHD6, SPTBN1, FAM135A, LAMA3, CLEC16A, MLLT10, USP19, SVIL, MDN1, ZNF235, TPCN2, EP300, SMG1P1, TSNARE1, BRF1, LASP1NB, CFAP144P1, NPIPA1, SAMD4A, SLC12A7, SLC13A4, AC069063.1,
ZNF549, ATP6V0E1P1, KAT8, TCP11L2, SH3GL1P1, ANK2, TYRO3P, PPP1R13B, MOCS1, PKD1P1, ZFP41, URB1, CNTN2, AGO4, RP11-346C16.2, SCAF8, KRT8P44, ARHGAP10, PKD1, POLR1HASP, SAMD11P1, RP11-141C7.2, ZNF316, RP11-274B21.1, ZFHX3
